# Midodrine

Organism: Homo sapiens
Source: Harmonizome dataset HMDB Metabolites of Enzymes
Set type: metabolite
Association: protein-metabolite associations by manual literature curation
Measurement: association by literature curation

An aromatic ether that is 1,4-dimethoxybenzene which is substituted at position 2 by a 2-(glycylamino)-1-hydroxyethyl group. A direct-acting sympathomimetic with selective alpha-adrenergic agonist activity, it is used (generally as its hydrochloride salt) as a peripheral vasoconstrictor in the treatment of certain hypotensive states. The main active moiety is its major metabolite, deglymidodrine. (Chemical Entities of Biological Interest Ontology, CHEBI_6933)

Genes (3):
ADRA1A, ADRA1B, CYP2D6

Link: http://www.hmdb.ca/metabolites/HMDB14356
